Set: Radial ray agenesis
Species: Homo sapiens
Database: Enrichr library Rare Diseases GeneRIF Gene Lists
Set type: genes associated with a disease
Resource: https://www.ncbi.nlm.nih.gov/gene/about-generif

Genes (11):
EFTUD2, RECQL4, SALL4, SHH, TBX5, TP53, TWIST1, WNT10B, WNT3, WNT4, WNT7A
